# MAP kinase phosphatase activity (GO:0033549)

Organism: Mus musculus
Source: miEAA, GO Annotations indirect mature

microRNAs (23):
mmu-miR-10a-5p, mmu-miR-10b-5p, mmu-miR-1192, mmu-miR-129-5p, mmu-miR-139-5p, mmu-miR-1903, mmu-miR-1983, mmu-miR-290a-5p, mmu-miR-292a-5p, mmu-miR-3082-5p, mmu-miR-3108-5p, mmu-miR-335-3p, mmu-miR-339-5p, mmu-miR-362-5p, mmu-miR-412-3p, mmu-miR-450a-5p, mmu-miR-495-3p, mmu-miR-509-5p, mmu-miR-5101, mmu-miR-5135, mmu-miR-665-3p, mmu-miR-706, mmu-miR-7b-5p
